microRNA set: negative regulation of mitochondrial calcium ion concentration (GO:0051562)
Species: Mus musculus
Database: miEAA, GO Annotations indirect mature

microRNAs (17):
- mmu-miR-297a-5p
- mmu-miR-3072-3p
- mmu-miR-3089-5p
- mmu-miR-674-5p
- mmu-miR-3473d
- mmu-miR-3961
- mmu-miR-343
- mmu-miR-143-3p
- mmu-miR-741-3p
- mmu-miR-1199-5p
- mmu-miR-712-5p
- mmu-miR-1904
- mmu-miR-384-3p
- mmu-miR-145a-5p
- mmu-miR-544-3p
- mmu-miR-3098-3p
- mmu-miR-1195
